positive regulation of natural killer cell activation
Homo sapiens, Harmonizome dataset GO Biological Process Annotations

Any process that activates or increases the frequency, rate or extent of natural killer cell activation. (Gene Ontology, GO_0032816)

Link: http://amigo.geneontology.org/amigo/term/GO:0032816
Set type: biological process
Association: gene-biological process associations from curated gene annotations
Measurement: association by literature curation

Genes (20):
STAT5B, IL23A, TICAM1, IL21, IL15, GAS6, IL18, FLT3LG, HPS1, LAMP1, ZBTB1, IL12B, AP1G1, STAT5A, BLOC1S6, LYST, BLOC1S3, IL12A, IL23R, AXL
